Organism: Rattus norvegicus
Source: Alliance of Genome Resources disease annotations
Evidence codes: IEA electronic annotation

Associated genes (1):
- Stxbp2 (syntaxin binding protein 2): implicated via orthology, IEA based on STXBP2 (Hsa)

Disease: familial hemophagocytic lymphohistiocytosis 5
A hemophagocytic lymphohistiocytosis that has material basis in a mutation of the STXBP2 gene on chromosome 19p13.2.
Identifier: DOID:0110925
Synonyms: familial hemophagocytic lymphohistiocytosis 5 with or without microvillus inclusion disease; FHL5; HLH5; HPLH5; STXBP2-RELATED CONDITION
Parent terms: is a monogenic disease; is a Familial Hemophagocytic Lymphohistiocytoses
